Organism: Mus musculus
Source: MSigDB 2026.2.Mm, GO biological process

Members (14):
Casr, Ces1g, Slc51a, Nherf1, Tnf, Ces1e, Abcb11, Slc51b, Ces1a, Fabp1, Abcb4, Cldn2, Stard10, Ces1f

Gene set: GOBP_BILE_ACID_SECRETION
bile acid secretion
Exact source: GO:0032782
